# Smad6 (SMAD family member 6)

Organism: Mus musculus
Source: TFLink, small- and large-scale evidence

Targets (5):
Cdk6, Col1a2, Id1, Map3k7, Runx1
